mmu-miR-1928
Mus musculus, Enrichr library miRTarBase 2017

Set type: experimentally supported targets of a microRNA
Resource: http://mirtarbase.mbc.nctu.edu.tw/

Genes (19):
Ehd4, Rs1, Ftsj1, Fgl2, Six4, Gabpb1, Gata5, Arvcf, C11ORF52, Tox4, Xpo7, Tacc1, Dennd5b, Ubac1, Kcnk6, Rragd, Azi2, Ube2n, Spib
